primary ciliary dyskinesia 2
Drosophila melanogaster, Alliance of Genome Resources disease annotations

A primary ciliary dyskinesia that is characterized by autosomal recessive inheritance with inner and outer dynein arm defect, otitis media, sinusitis, chronic cough, recurrent respiratory infections, and variable occurence of laterality defects and has material basis in homozygous mutation in the DNAAF3 gene on chromosome 19q13.

Identifier: DOID:0110626
Synonyms: CILD2; DNAAF3-RELATED CONDITION; primary ciliary dyskinesia 2, with or without situs inversus
Parent terms: is a primary ciliary dyskinesia
Evidence codes: IEA electronic annotation

Associated genes (1):
- Dnaaf3 (Dynein axonemal assembly factor 3): implicated via orthology, IEA based on DNAAF3 (Hsa), Dnaaf3 (Mmu)
